Organism: Mus musculus
Source: miEAA, miRWalk Organs mature

microRNAs (54):
- mmu-let-7a-5p
- mmu-let-7b-5p
- mmu-let-7c-5p
- mmu-let-7e-5p
- mmu-miR-100-3p
- mmu-miR-100-5p
- mmu-miR-106b-5p
- mmu-miR-10a-3p
- mmu-miR-10a-5p
- mmu-miR-124-3p
- mmu-miR-125a-5p
- mmu-miR-125b-5p
- mmu-miR-126a-3p
- mmu-miR-128-3p
- mmu-miR-134-5p
- mmu-miR-137-3p
- mmu-miR-137-5p
- mmu-miR-141-3p
- mmu-miR-143-3p
- mmu-miR-145a-5p
- mmu-miR-146a-5p
- mmu-miR-17-5p
- mmu-miR-199a-3p
- mmu-miR-19b-3p
- mmu-miR-1a-3p
- mmu-miR-200a-3p
- mmu-miR-203-3p
- mmu-miR-204-5p
- mmu-miR-205-5p
- mmu-miR-206-3p
- mmu-miR-211-5p
- mmu-miR-214-3p
- mmu-miR-21a-5p
- mmu-miR-221-3p
- mmu-miR-223-3p
- mmu-miR-23b-3p
- mmu-miR-24-3p
- mmu-miR-27b-3p
- mmu-miR-290a-3p
- mmu-miR-291a-3p
- mmu-miR-292a-3p
- mmu-miR-293-3p
- mmu-miR-294-3p
- mmu-miR-295-3p
- mmu-miR-296-5p
- mmu-miR-29a-3p
- mmu-miR-29b-3p
- mmu-miR-324-5p
- mmu-miR-326-3p
- mmu-miR-34a-5p
- mmu-miR-466l-3p
- mmu-miR-470-5p
- mmu-miR-9-5p
- mmu-miR-93-5p

microRNA set: Stem Cells
